ADAMTS14
Homo sapiens, miEAA, miRTarBase mature

microRNAs (19):
- hsa-miR-1343-5p
- hsa-miR-3150a-3p
- hsa-miR-3175
- hsa-miR-3184-5p
- hsa-miR-3926
- hsa-miR-423-5p
- hsa-miR-4314
- hsa-miR-4667-5p
- hsa-miR-4700-5p
- hsa-miR-637
- hsa-miR-6731-5p
- hsa-miR-6762-5p
- hsa-miR-6763-5p
- hsa-miR-6825-5p
- hsa-miR-6845-5p
- hsa-miR-7155-5p
- hsa-miR-8085
- hsa-miR-8089
- hsa-miR-939-5p
